Set: PMC3500769-srep00875-s3.xls-CEBP-Time 24 CEBPA
Species: Homo sapiens
Database: Enrichr library Rummagene transcription factors
Study: PMC3500769
Set type: gene sets mined from supplementary tables of open-access papers
Resource: https://rummagene.com/

Genes (247):
GSTZ1, RGL1, CTAGE8, TTC7B, ATOSA, SNX27, PREX1, VAC14, ATP1A1, MIA2, TBX2, SEC22B, TTC6, UBE2T, UVRAG, CCM2L, DENND2C, MC3R, TBX4, CBLN4, RSBN1, RELT, NHLH2, TEAD1, NOTCH2,
TCHHL1, PDE3A, SHCBP1L, HSBP1, KTN1, TTLL5, BCL2L1, NRAS, PRRX1, NCOA3, ADAR, USP14, DEFB123, GTF2A1, PCK1, XKR7, ZHX3, DNAJB13, SEC14L1, KMT5B, TNFSF18, SLC39A9, DTWD1, SLC25A44, IER5,
TUBD1, NLE1, TAFA2, FOXA1, SLC27A2, NGF, CTAGE4, CHCT1, RTEL1, AP4E1, GPHB5, CTAGE6, ZNF217, GNB5, FCHSD2, BCAS2, SAMD15, RPS6KB1, BAZ1A, VAV3, CYP24A1, CTAGE1, NTNG1, TRIM37, TPX2,
TEX2, FOS, GPATCH2, PARD6B, S100A11, FAM227B, MTIF3, VANGL1, CTAGE15, AMPD1, MIPOL1, MYLK2, HDC, CHEK2, ZNF880, PECAM1, CRNN, STX6, DEFB118, WDR74, ATP8B4, ASTN1, USP8, ADAM30, SLC25A21,
WDR72, SYT6, RAB3IP, CA4, MICAL2, PTPRC, CDYL2, BCL2L15, RALGAPA1, HEATR6, DHX32, SYCP1, CDH13, TSHZ2, ZMYND8, LCP1, BMP7, PPM1E, INTS2, ARPP19, CASQ2, HM13, RIPOR3, LRCH1, TSPAN2,
TRIM33, PRMT6, TDRKH, HIPK1, DLST, MED6, BCAS3, ESD, TTLL9, SLC25A24, XPR1, DYNLRB2, TSHB, APPBP2, EEIG2, BRIP1, PFDN4, KCNH5, SULF2, USP6, FANK1, TMOD2, GPHN, PLEKHG3, MED13,
MYO5C, LRRC42, RAD51C, NPEPL1, BCAS1, YPEL2, TIPE3, GNAS, BCL9, LEO1, VMP1, DMXL2, TMX1, STX16, FBLN5, FAM163A, HYDIN, TOP1, CSDE1, PTPRT, DDX59, F13B, PKP1, TEX14, APP,
NELL1, CTAGE9, DPF3, RUBCNL, USP50, RAE1, CLTC, KCNJ4, ESR2, PMEPA1, PPM1D, ATP4A, USP32, REG4, PLCG2, SYNJ2BP, GLDN, ZBP1, SKA2, ZFP64, PPP2R5E, ARFGEF2, CHD6, DCLRE1B, PIK3C2B,
EYA2, SLC22A15, RBM38, PLEKHH1, SIKE1, LIN52, PTPN22, KCTD4, CACNA1E, PDE4DIP, MYO5A, DHX40, PHTF1, LRRN2, SEC16B, NRXN3, PTRH2, P2RY6, CACNA1C, HTR2A, HRNR, CYP19A1, MAB21L3, FGF7, TSHR,
GABPB2, KCND3, RAB22A, ARL4D, CTCFL, PARN, TRPM7, DOK5, CEP128, CDC27, AP4B1, SCG3, VAPB, OLFML3, AP1G1, KCNT2, ADAMTS18, DEFB119, MIMS2, SPO11, CD160, DCC
